Organism: Mus musculus
Source: miEAA, miRPathDB GO Biological process mature

microRNAs (1):
mmu-miR-133b-3p

microRNA set: oogenesis
